Phenotype: Resistance to activated protein C
Species: Homo sapiens
Database: Human Phenotype Ontology gene annotations
Description: Poor anticoagulant response to activated protein C. A plasma is termed 'APC resistant' when the addition of exogenous APC fails to prolong its clotting time in an activated partial thromboplastin time assay.
Identifier: HP:0012175
Synonyms: Activated protein C resistance
Parent terms: is a Abnormality of the protein C anticoagulant pathway

Genes with this phenotype in their diseases (1):
- F5 (coagulation factor V): thrombophilia due to activated protein C resistance (OMIM:188055)
